Organism: Pseudomonas aeruginosa PAO1
Source: Gene Ontology annotations
Aspect: biological process
Evidence codes: IEA electronic annotation; IMP mutant phenotype

Genes annotated directly (2):
- bphO: involved in, IEA
- pigA: involved in, IMP PMID:22493498; IEA

GO term: heme oxidation
The chemical reactions and pathways resulting in the loss of electrons from one or more atoms in heme.
Identifier: GO:0006788
Synonyms: haem oxidation
Parent terms: is a heme metabolic process; part of porphyrin-containing compound catabolic process
